Organism: Gallus gallus
Source: Gene Ontology annotations
Aspect: molecular function
Evidence codes: IEA electronic annotation

Genes annotated directly (1):
- PDZD8 (PDZ domain containing 8): enables, IEA

Further genes annotated to more specific terms (4):
- BNIP3 (BCL2 interacting protein 3)
- RETREG1 (reticulophagy regulator 1)
- RETREG2 (reticulophagy regulator family member 2)
- ZFYVE27 (zinc finger FYVE-type containing 27)

GO term: endoplasmic reticulum-organelle membrane tether activity
The binding activity of a molecule that brings together two membranes, either via membrane lipid binding or by interacting with a membrane protein, to establish or maintain membrane contact sites and mediate organelle exchange and communication.
Identifier: GO:0170009
Parent terms: is a membrane-membrane adaptor activity
Child terms with annotated genes: mitochondrion-endoplasmic reticulum membrane tether activity (1); endoplasmic reticulum-autophagosome adaptor activity (3); endoplasmic reticulum-endosome tether activity (2)
